EMC9
Homo sapiens, miEAA, NPInter mature

microRNAs (8):
hsa-miR-6884-5p, hsa-miR-215-5p, hsa-miR-142-3p, hsa-miR-485-3p, hsa-miR-5590-3p, hsa-miR-340-5p, hsa-miR-186-3p, hsa-miR-192-3p
